Cervical Intraepithelial Neoplasia Grade 2/3
Homo sapiens, DisGeNET, all sources

UMLS: C2986622
Class: Neoplastic Process

Score below 0.1, mostly text-mined (9):
PDXP, STS, CDKN2A, PYCARD, H3P10, AR, TP63, SIRT1, IS1
